Organism: Candida albicans SC5314
Source: Gene Ontology annotations
Aspect: biological process
Evidence codes: IBA biological aspect of ancestor; IDA direct assay; IEA electronic annotation; IGI genetic interaction; IMP mutant phenotype; ISS sequence or structural similarity

Genes annotated directly (9):
- HOM2 (aspartate-semialdehyde dehydrogenase): involved in, IBA
- MET15 (bifunctional cysteine synthase/O-acetylhomoserine aminocarboxypropyltransferase): acts upstream of or within, IDA PMID:39548263; IGI PMID:10992284; IMP PMID:10992284; IMP PMID:16043373; 1 more
- CAALFM_C210460CA (methylenetetrahydrofolate reductase (NAD(P)H)): acts upstream of or within, IEA | involved in, IBA
- CTR9: acts upstream of or within, IMP PMID:39316797
- MET1 (uroporphyrinogen-III C-methyltransferase): acts upstream of or within, IMP PMID:6358187; IMP PMID:6754707
- CBF1 (Cbf1p): acts upstream of or within, IGI with SGD:S000003821 PMID:11481675
- HOM6 (homoserine dehydrogenase): acts upstream of or within, IMP PMID:27089825
- MET13 (methylenetetrahydrofolate reductase (NAD(P)H)): involved in, IBA
- MET2 (homoserine O-acetyltransferase): acts upstream of or within, IDA PMID:35887110 | involved in, IBA

Further genes annotated to more specific terms (1):
CAALFM_C200390CA

GO term: L-methionine biosynthetic process
The chemical reactions and pathways resulting in the formation of L-methionine, the L-enantiomer of (2S)-2-amino-4-(methylsulfanyl)butanoic acid.
Identifier: GO:0071265
Synonyms: L-methionine anabolism; L-methionine biosynthesis; L-methionine formation; L-methionine synthesis
Parent terms: is a sulfur amino acid biosynthetic process; is a L-methionine metabolic process; is a aspartate family amino acid biosynthetic process
Child terms with annotated genes: 'de novo' L-methionine biosynthetic process (2)
